GO term: sulfate adenylyltransferase (ADP) activity
Species: Saccharomyces cerevisiae S288C
Database: Gene Ontology annotations
Description: Catalysis of the reaction: ADP + H+ + sulfate = 5'-adenylyl sulfate + phosphate.
Identifier: GO:0004780
Synonyms: ADP:sulfate adenylyltransferase activity; sulphate adenylyltransferase (ADP) activity
Parent terms: is a sulfate adenylyltransferase activity
Aspect: molecular function
Evidence codes: EXP inferred from experiment; IBA biological aspect of ancestor; IDA direct assay; IEA electronic annotation; IMP mutant phenotype

Genes annotated directly (2):
- APA1 (bifunctional AP-4-A phosphorylase/ADP sulfurylase): enables, EXP PMID:2174863; IDA PMID:2556364; IMP PMID:2556364; IEA; 1 more
- APA2 (bifunctional AP-4-A phosphorylase/ADP sulfurylase): enables, EXP PMID:2174863; IEA; IBA
